Gene class: Elevated expression in Macrophages (cell type (protein)) (part 2 of 2)
Species: Homo sapiens
Database: Human Protein Atlas

Genes, continued:
- LYVE1: (group enriched, 175580.0 Intensity)
- MANBA: (cell type enhanced, 1079494.9 Intensity)
- MAPK7: (cell type enhanced, 907251.7 Intensity)
- MARCO: (cell type enriched, 11091597.8 Intensity)
- MAST2: (cell type enhanced, 1708322.7 Intensity)
- MCL1: (group enriched, 100467.0 Intensity)
- MCOLN1: (cell type enhanced, 5130290.5 Intensity)
- MCUB (mitochondrial calcium uniporter dominant negative subunit beta): (cell type enhanced, 646658.7 Intensity)
- MEA1: (group enriched, 590370.3 Intensity)
- MED9: (group enriched, 130889.5 Intensity)
- MFSD1: (cell type enhanced, 2654380.4 Intensity)
- MGAT1: (cell type enhanced, 30397921.3 Intensity)
- MIIP (migration and invasion inhibitory protein): (group enriched, 553506.4 Intensity)
- MITF: (cell type enhanced, 1438165.0 Intensity)
- MKNK2: (group enriched, 26307.5 Intensity)
- MLKL: (cell type enhanced, 1499506.8 Intensity)
- MLX: (group enriched, 771765.6 Intensity)
- MMRN1: (cell type enhanced, 8790997.2 Intensity)
- MMS22L: (cell type enhanced, 149623.0 Intensity)
- MPEG1 (macrophage expressed 1): (group enriched, 2051357.2 Intensity)
- MPP1: (cell type enhanced, 33624819.5 Intensity)
- MRC1 (mannose receptor C-type 1): (group enriched, 287379629.5 Intensity)
- MSANTD2: (cell type enhanced, 443359.1 Intensity)
- MTMR14: (cell type enhanced, 5270784.3 Intensity)
- MX1 (MX dynamin like GTPase 1): (group enriched, 70094328.6 Intensity)
- MX2 (MX dynamin like GTPase 2): (group enriched, 24438392.4 Intensity)
- MYO1F: (cell type enhanced, 45646602.6 Intensity)
- MYO9B: (cell type enhanced, 18733521.1 Intensity)
- MYT1: (cell type enriched, 251759.6 Intensity)
- MZB1: (group enriched, 10098432.4 Intensity)
- NADK: (cell type enriched, 3243683.5 Intensity)
- NAGK: (cell type enhanced, 313025799.7 Intensity)
- NAGPA: (cell type enriched, 164720.3 Intensity)
- NAIP: (cell type enriched, 23160998.3 Intensity)
- NCEH1: (cell type enhanced, 201121507.9 Intensity)
- NCF2: (group enriched, 27023572.2 Intensity)
- NCF4: (group enriched, 39131151.3 Intensity)
- NCK1: (cell type enhanced, 18199734.1 Intensity)
- NCKAP1L (NCK associated protein 1 like): (group enriched, 23226184.6 Intensity)
- NCKAP5L (NCK associated protein 5 like): (cell type enriched, 620514.9 Intensity)
- NDST2: (cell type enhanced, 369646.1 Intensity)
- NECAP2: (cell type enhanced, 12682751.9 Intensity)
- NEK5: (cell type enriched, 1855424.8 Intensity)
- NEK6: (group enriched, 410612.3 Intensity)
- NFATC1: (cell type enhanced, 2387487.8 Intensity)
- NFATC2: (group enriched, 6350163.5 Intensity)
- NFKBIE: (group enriched, 412722.8 Intensity)
- NHSL2: (group enriched, 774637.3 Intensity)
- NIN: (cell type enhanced, 660210.1 Intensity)
- NINJ1: (cell type enhanced, 1259835.5 Intensity)
- NMI: (cell type enhanced, 8528661.9 Intensity)
- NPL: (group enriched, 21946041.5 Intensity)
- NR1H3: (group enriched, 503352.3 Intensity)
- NRBF2: (cell type enhanced, 1188985.6 Intensity)
- NSA2: (cell type enhanced, 13924522.4 Intensity)
- NTF3: (group enriched, 465644.5 Intensity)
- NUBP1: (group enriched, 170269.6 Intensity)
- NWD2: (cell type enhanced, 9724225.0 Intensity)
- OAS2: (group enriched, 34596466.0 Intensity)
- OAS3: (cell type enhanced, 29230819.9 Intensity)
- OSBP2: (group enriched, 601766.2 Intensity)
- OSBPL11: (cell type enhanced, 2835965.5 Intensity)
- OSTM1: (cell type enhanced, 335128.1 Intensity)
- OTULINL: (cell type enhanced, 9942772.5 Intensity)
- P2RY11: (group enriched, 6041.5 Intensity)
- P4HA1: (cell type enhanced, 23268264.9 Intensity)
- PARP10: (cell type enhanced, 13675753.7 Intensity)
- PARP14: (cell type enhanced, 60643746.4 Intensity)
- PARP9: (cell type enhanced, 16291183.8 Intensity)
- PARVG (parvin gamma): (cell type enhanced, 12224966.4 Intensity)
- PCDH12: (cell type enhanced, 53955.6 Intensity)
- PDCD1LG2: (cell type enriched, 15500.1 Intensity)
- PEAR1: (cell type enriched, 520532.6 Intensity)
- PECAM1: (cell type enhanced, 37341866.7 Intensity)
- PGGHG: (group enriched, 23495.5 Intensity)
- PGR: (group enriched, 5449923.0 Intensity)
- PHETA1: (cell type enriched, 1290032.9 Intensity)
- PIK3CD: (group enriched, 6789303.9 Intensity)
- PIK3CG: (group enriched, 968996.7 Intensity)
- PIK3R6: (group enriched, 792760.3 Intensity)
- PIKFYVE: (cell type enhanced, 1650574.9 Intensity)
- PILRA: (group enriched, 543154.4 Intensity)
- PIR: (cell type enriched, 819555.8 Intensity)
- PLA2G15: (cell type enhanced, 485143.4 Intensity)
- PLA2G7: (cell type enriched, 175688.1 Intensity)
- PLCB2: (group enriched, 3634917.9 Intensity)
- PLEK: (group enriched, 53426377.1 Intensity)
- PLEKHG3: (cell type enhanced, 1959991.9 Intensity)
- PLEKHG5: (group enriched, 1839838.6 Intensity)
- PLEKHO2 (pleckstrin homology domain containing O2): (cell type enhanced, 32685581.4 Intensity)
- PLOD1: (cell type enhanced, 19304460.4 Intensity)
- PLOD3: (cell type enhanced, 43786565.1 Intensity)
- PLXND1: (cell type enhanced, 3518338.2 Intensity)
- POM121L12: (cell type enriched, 1548925.3 Intensity)
- PPM1D: (group enriched, 12199.1 Intensity)
- PPP1R18: (group enriched, 35043999.5 Intensity)
- PPP1R3G: (cell type enhanced, 1372132.0 Intensity)
- PREX1: (cell type enhanced, 28355993.5 Intensity)
- PRIM1: (group enriched, 789277.0 Intensity)
- PSEN1: (cell type enhanced, 619970.5 Intensity)
- PSEN2: (cell type enhanced, 431498.9 Intensity)
- PSMB10: (cell type enhanced, 14311082.3 Intensity)
- PSTPIP2: (cell type enhanced, 1466048.1 Intensity)
- PTPN6: (cell type enhanced, 363814552.8 Intensity)
- PTPRC: (group enriched, 97636871.2 Intensity)
- PTPRCAP: (group enriched, 5510659.4 Intensity)
- PTPRE: (cell type enhanced, 12346508.8 Intensity)
- PTTG1IP: (group enriched, 3468909.4 Intensity)
- PWWP2B: (group enriched, 458014.7 Intensity)
- PYCARD: (cell type enhanced, 35427608.0 Intensity)
- RAB20: (cell type enhanced, 4744685.7 Intensity)
- RAB32: (cell type enhanced, 34101026.3 Intensity)
- RAB39A: (group enriched, 251585.7 Intensity)
- RAB3IL1: (cell type enhanced, 9298533.6 Intensity)
- RAB42: (cell type enriched, 3467206.6 Intensity)
- RASA4: (group enriched, 12625733.1 Intensity)
- RASGRF1: (cell type enhanced, 4101612.9 Intensity)
- RASGRP2: (group enriched, 5669205.0 Intensity)
- RASSF1: (group enriched, 349216.5 Intensity)
- RASSF2: (group enriched, 7647232.0 Intensity)
- RELB: (cell type enhanced, 1914598.8 Intensity)
- RELT: (group enriched, 37108.0 Intensity)
- RENBP: (group enriched, 26153635.4 Intensity)
- RET: (cell type enriched, 16958.8 Intensity)
- RGL1: (cell type enriched, 2259848.2 Intensity)
- RGMB: (group enriched, 275072.1 Intensity)
- RGS19: (group enriched, 3402277.3 Intensity)
- RHBDD1: (cell type enhanced, 2544544.0 Intensity)
- RHBDF2: (cell type enhanced, 1523592.4 Intensity)
- RHOG: (cell type enhanced, 28328589.0 Intensity)
- RIGI: (cell type enhanced, 23071851.0 Intensity)
- RIPK3: (cell type enhanced, 1157683.7 Intensity)
- RIPOR1: (group enriched, 7889573.2 Intensity)
- RNF113A: (group enriched, 281884.3 Intensity)
- RNF135: (group enriched, 392050.6 Intensity)
- RNF149: (cell type enhanced, 38973.7 Intensity)
- RNF166: (group enriched, 11204.4 Intensity)
- RNF213: (cell type enhanced, 183882357.3 Intensity)
- RNF41: (group enriched, 1505665.6 Intensity)
- RNFT1: (cell type enhanced, 850687.0 Intensity)
- RPGR (retinitis pigmentosa GTPase regulator): (group enriched, 1810076.4 Intensity)
- RSAD2: (cell type enriched, 16658.3 Intensity)
- RSPRY1: (cell type enhanced, 286544.6 Intensity)
- RUBCN: (group enriched, 794787.0 Intensity)
- RUNX3: (group enriched, 7669744.9 Intensity)
- SAMD9: (cell type enhanced, 15327565.4 Intensity)
- SAMD9L: (group enriched, 1984544.9 Intensity)
- SAMHD1: (cell type enhanced, 537491412.7 Intensity)
- SAMSN1: (group enriched, 835778.1 Intensity)
- SASH3: (group enriched, 1570877.0 Intensity)
- SCAMP2: (cell type enhanced, 55203976.9 Intensity)
- SCARF1: (group enriched, 1348761.1 Intensity)
- SCARF2: (group enriched, 764508.4 Intensity)
- SEMA3A: (cell type enhanced, 5912967.1 Intensity)
- SERPINB9: (group enriched, 114330353.8 Intensity)
- SESN3: (cell type enhanced, 397880.4 Intensity)
- SGPL1: (cell type enhanced, 11234926.3 Intensity)
- SH3BP1: (group enriched, 8039411.6 Intensity)
- SH3BP5: (group enriched, 828563.6 Intensity)
- SH3KBP1: (group enriched, 21612049.6 Intensity)
- SHBG: (cell type enhanced, 390946.4 Intensity)
- SIGLEC1: (cell type enriched, 569844539.6 Intensity)
- SIGLEC10: (group enriched, 65439.9 Intensity)
- SIGLEC11: (cell type enriched, 469385.9 Intensity)
- SIGLEC7: (cell type enriched, 596157.4 Intensity)
- SIGLEC8 (sialic acid binding Ig like lectin 8): (cell type enriched, 100096.3 Intensity)
- SIPA1: (group enriched, 24207089.6 Intensity)
- SIRAL1: (cell type enhanced, 2502820.9 Intensity)
- SKAP2: (group enriched, 6161849.2 Intensity)
- SLA: (group enriched, 436944.8 Intensity)
- SLAMF1 (signaling lymphocytic activation molecule family member 1): (group enriched, 747656.2 Intensity)
- SLAMF6: (group enriched, 1599784.1 Intensity)
- SLC15A3 (solute carrier family 15 member 3): (cell type enriched, 203387.7 Intensity)
- SLC15A4: (group enriched, 317478.3 Intensity)
- SLC20A2: (group enriched, 4519485.8 Intensity)
- SLC29A3: (group enriched, 2554770.3 Intensity)
- SLC2A6: (group enriched, 1187144.6 Intensity)
- SLC35F6: (group enriched, 232835.1 Intensity)
- SLC36A1 (solute carrier family 36 member 1): (group enriched, 219448.9 Intensity)
- SLC37A2: (cell type enriched, 877614.2 Intensity)
- SLC38A12: (group enriched, 1015713.8 Intensity)
- SLC38A7: (group enriched, 3188119.6 Intensity)
- SLC39A1: (group enriched, 96597.0 Intensity)
- SLC39A14: (group enriched, 5760474.5 Intensity)
- SLC40A1: (group enriched, 86360.5 Intensity)
- SLC46A1: (group enriched, 486184.8 Intensity)
- SLC46A3: (group enriched, 886098.3 Intensity)
- SLC49A3: (cell type enriched, 22619.4 Intensity)
- SLC4A7: (cell type enhanced, 1860983.6 Intensity)
- SLC61A1: (group enriched, 277172.2 Intensity)
- SLC9A9: (cell type enriched, 6489550.1 Intensity)
- SLCO2B1: (group enriched, 1119902.0 Intensity)
- SLX9: (cell type enhanced, 7954956.3 Intensity)
- SMAP2: (cell type enhanced, 30968099.7 Intensity)
- SMG7: (cell type enhanced, 1310209.8 Intensity)
- SMG9 (SMG9 nonsense mediated mRNA decay factor): (cell type enhanced, 1792438.2 Intensity)
- SNN: (cell type enhanced, 1609164.3 Intensity)
- SNTA1: (cell type enhanced, 137980469.5 Intensity)
- SNX17: (cell type enhanced, 26671570.7 Intensity)
- SNX3: (cell type enhanced, 97787096.3 Intensity)
- SNX6: (cell type enhanced, 46134302.8 Intensity)
- SNX8: (cell type enriched, 34389596.9 Intensity)
- SOWAHD: (group enriched, 338730.4 Intensity)
- SPATS2L: (cell type enhanced, 6444790.3 Intensity)
- SPHK1: (group enriched, 62600.8 Intensity)
- SPIC: (cell type enriched, 454816.7 Intensity)
- SPPL2B: (cell type enhanced, 24962888.8 Intensity)
- SPTY2D1: (group enriched, 886766.6 Intensity)
- SS18L2: (group enriched, 223749.7 Intensity)
- SSH1 (slingshot protein phosphatase 1): (cell type enhanced, 1499726.9 Intensity)
- STAB1: (cell type enriched, 171528505.7 Intensity)
- STAB2: (cell type enriched, 135850330.1 Intensity)
- STAP1 (signal transducing adaptor family member 1): (group enriched, 1035470.0 Intensity)
- STARD3: (group enriched, 1669141.0 Intensity)
- STAT1: (cell type enhanced, 268904251.1 Intensity)
- STAT2: (cell type enhanced, 36749836.5 Intensity)
- STIL: (group enriched, 910952.4 Intensity)
- STK10: (group enriched, 17886053.9 Intensity)
- STK4 (serine/threonine kinase 4): (group enriched, 19990531.6 Intensity)
- STX10: (cell type enhanced, 928162.2 Intensity)
- SUFU: (group enriched, 57134.9 Intensity)
- SULF2 (sulfatase 2): (group enriched, 837225.9 Intensity)
- SUSD6: (group enriched, 9598.1 Intensity)
- TAF9B: (cell type enhanced, 379477.2 Intensity)
- TAFAZZIN: (cell type enhanced, 469495.7 Intensity)
- TAGAP: (group enriched, 11887.0 Intensity)
- TAP1 (transporter 1, ATP binding cassette subfamily B member): (group enriched, 29923291.6 Intensity)
- TAP2: (cell type enhanced, 34778030.2 Intensity)
- TAPBP: (group enriched, 31260078.0 Intensity)
- TASP1: (cell type enhanced, 52701.5 Intensity)
- TBC1D2B: (cell type enhanced, 14046292.1 Intensity)
- TBC1D7: (cell type enhanced, 477361.2 Intensity)
- TBXAS1: (cell type enhanced, 14655074.5 Intensity)
- TCF12: (group enriched, 219929.2 Intensity)
- TCF3: (group enriched, 626652.5 Intensity)
- TCIRG1: (group enriched, 37686153.3 Intensity)
- TFAP4 (transcription factor AP-4): (cell type enhanced, 1683674.5 Intensity)
- TFE3 (transcription factor binding to IGHM enhancer 3): (group enriched, 163017.1 Intensity)
- TFEC: (cell type enriched, 1589968.0 Intensity)
- THEMIS2: (group enriched, 24918895.8 Intensity)
- TICAM1: (cell type enriched, 18346.0 Intensity)
- TICAM2: (cell type enriched, 14470.8 Intensity)
- TIE1 (tyrosine kinase with immunoglobulin like and EGF like domains 1): (group enriched, 124161.1 Intensity)
- TIFAB: (group enriched, 729811.7 Intensity)
- TIMD4: (cell type enriched, 15009091.7 Intensity)
- TIPE2: (cell type enhanced, 11387544.2 Intensity)
- TLR1: (group enriched, 1301266.9 Intensity)
- TLR2: (group enriched, 2041592.9 Intensity)
- TLR4: (cell type enriched, 352075.8 Intensity)
- TLR6: (group enriched, 30241.0 Intensity)
- TLR8: (group enriched, 4483571.8 Intensity)
- TM6SF1: (cell type enhanced, 636913.8 Intensity)
- TMEM161A (transmembrane protein 161A): (cell type enhanced, 1498439.1 Intensity)
- TMEM179B: (cell type enhanced, 1482735.8 Intensity)
- TMEM222: (cell type enhanced, 884912.2 Intensity)
- TMEM273: (cell type enriched, 26725.4 Intensity)
- TMEM35B: (group enriched, 46163283.2 Intensity)
- TMEM87B: (group enriched, 1856146.6 Intensity)
- TMUB2: (cell type enhanced, 509474.9 Intensity)
- TNC: (cell type enhanced, 375884319.5 Intensity)
- TNFAIP2: (cell type enhanced, 40370387.3 Intensity)
- TNFAIP3: (group enriched, 356973.3 Intensity)
- TNFRSF1B: (group enriched, 56828.3 Intensity)
- TNS3: (group enriched, 91228270.2 Intensity)
- TOP6BL: (group enriched, 68482.6 Intensity)
- TOR4A: (cell type enhanced, 10446467.1 Intensity)
- TPCN2 (two pore segment channel 2): (group enriched, 698664.4 Intensity)
- TPK1: (group enriched, 13512.9 Intensity)
- TRABD2A: (cell type enhanced, 649953.5 Intensity)
- TRAF7: (group enriched, 4982097.4 Intensity)
- TRAM2 (translocation associated membrane protein 2): (group enriched, 218009.6 Intensity)
- TRIM14: (cell type enhanced, 4170080.6 Intensity)
- TRIM34: (cell type enriched, 8512.9 Intensity)
- TRIM41: (cell type enhanced, 1197735.0 Intensity)
- TRIM47: (cell type enhanced, 12461909.1 Intensity)
- TRIM58 (tripartite motif containing 58): (group enriched, 1767235.9 Intensity)
- TRIM9: (group enriched, 807968.3 Intensity)
- TRMT11: (cell type enriched, 13493895.2 Intensity)
- TRPC4: (group enriched, 8067.4 Intensity)
- TRPV2: (cell type enhanced, 974017.9 Intensity)
- TWNK: (cell type enhanced, 412164.5 Intensity)
- TXNDC16 (thioredoxin domain containing 16): (cell type enhanced, 1132715.1 Intensity)
- TYMP: (cell type enhanced, 78934535.2 Intensity)
- TYROBP: (group enriched, 2542192.2 Intensity)
- UAP1L1: (cell type enhanced, 17862988.3 Intensity)
- UBA7: (cell type enhanced, 31213722.0 Intensity)
- UBASH3B: (cell type enhanced, 1473881.0 Intensity)
- UBE2J2: (cell type enhanced, 1895265.7 Intensity)
- UBE2L6: (cell type enhanced, 7933343.7 Intensity)
- UCP2 (uncoupling protein 2): (group enriched, 9762.6 Intensity)
- UNC119 (unc-119 lipid binding chaperone): (cell type enhanced, 809622.7 Intensity)
- UNC93B1: (cell type enhanced, 2100915.6 Intensity)
- UPP1 (uridine phosphorylase 1): (cell type enhanced, 530281.9 Intensity)
- UVSSA: (group enriched, 673796.8 Intensity)
- VAMP5: (cell type enhanced, 4911048.7 Intensity)
- VASN: (cell type enhanced, 3770491.0 Intensity)
- VASP: (cell type enhanced, 91513821.6 Intensity)
- VAV1 (vav guanine nucleotide exchange factor 1): (group enriched, 94486119.2 Intensity)
- VCAM1: (cell type enhanced, 3891443.8 Intensity)
- VSIG4: (group enriched, 3090160.4 Intensity)
- VSIR: (cell type enriched, 851628.2 Intensity)
- WAS: (group enriched, 24695077.9 Intensity)
- WASF2: (cell type enhanced, 67091819.6 Intensity)
- WASHC2C: (cell type enhanced, 682443.8 Intensity)
- WDFY2 (WD repeat and FYVE domain containing 2): (cell type enhanced, 2096689.7 Intensity)
- WDFY4: (group enriched, 17084045.4 Intensity)
- WIPF1 (WAS/WASL interacting protein family member 1): (group enriched, 16922457.6 Intensity)
- WWP1: (cell type enhanced, 1880920.7 Intensity)
- XPA: (cell type enhanced, 644772.9 Intensity)
- XRCC4: (cell type enhanced, 137942.1 Intensity)
- YOD1: (group enriched, 1068414.0 Intensity)
- ZC3H10: (group enriched, 164612.2 Intensity)
- ZC3H12A: (cell type enhanced, 1324818.3 Intensity)
- ZDHHC14: (cell type enhanced, 115870.7 Intensity)
- ZDHHC24: (cell type enhanced, 283946.3 Intensity)
- ZEB2: (group enriched, 1195640.5 Intensity)
- ZFHX3: (cell type enhanced, 91310.7 Intensity)
- ZFP36L1: (cell type enhanced, 908831.3 Intensity)
- ZMIZ2 (zinc finger MIZ-type containing 2): (cell type enhanced, 1784881.7 Intensity)
- ZNF639: (cell type enriched, 200843.6 Intensity)
- ZNF652: (cell type enhanced, 327626.2 Intensity)
- ZNF710 (zinc finger protein 710): (cell type enriched, 10963.7 Intensity)
- ZZZ3: (cell type enhanced, 339818.2 Intensity)
